GO term: carbon dioxide transport
Species: Rattus norvegicus
Database: Gene Ontology annotations
Description: The directed movement of carbon dioxide (CO2) into, out of or within a cell, or between cells, by means of some agent such as a transporter or pore.
Identifier: GO:0015670
Parent terms: is a gas transport; is a one-carbon compound transport
Child terms with annotated genes: carbon dioxide transmembrane transport (5)
Aspect: biological process
Evidence codes: IBA biological aspect of ancestor; IDA direct assay; ISO sequence orthology; ISS sequence or structural similarity; NAS non-traceable author statement

Genes annotated directly (11):
- Hba-a2 (hemoglobin alpha, adult chain 2): involved in, NAS PMID:7518430
- Hbb-b1 (hemoglobin, beta adult major chain): involved in, NAS PMID:7518430
- Ca2 (carbonic anhydrase 2): acts upstream of or within, ISO
- Aqp5 (aquaporin 5): involved in, IDA PMID:19273840; IBA; ISO
- Hbbl1 (hemoglobin subunit beta like 1): involved in, NAS PMID:7518430
- Hbb-bt (hemoglobin, beta adult t chain): involved in, NAS PMID:7518430
- Rhag (Rh-associated glycoprotein): involved in, ISS; ISO
- Hbb-b2 (hemoglobin, beta adult minor chain): involved in, NAS PMID:7518430
- Hba-a1 (hemoglobin alpha, adult chain 1): involved in, NAS PMID:7518430
- Aqp1 (aquaporin 1): involved in, ISS; ISO
- Aqp4 (aquaporin 4): involved in, IDA PMID:19273840

Complexes and other annotated entities (2):
- Hemoglobin HbA complex, variant HBB1: involved in, NAS PMID:7518430
- Hemoglobin HbA complex, variant HBB2: involved in, NAS PMID:7518430

Further genes annotated to more specific terms (3):
- Aqp6 (aquaporin 6)
- Rhbg (Rh family B glycoprotein)
- Rhcg (Rh family, C glycoprotein)
